Organism: Homo sapiens
Source: Harmonizome dataset DisGeNET Gene-Disease Associations
Set type: disease
Association: gene-disease associations curated from genetic association studies
Measurement: genetic association by data aggregation from genome-wide association and other genetic association studies

Genes (10):
BCL2, BCL6, EPHB2, FOXP1, IRF4, IRF8, KMT2D, MAPK1, RTEL1, TNFRSF14

Set: Pediatric Follicular Lymphoma
Link: https://www.disgenet.org/browser/0/1/0/C2698750
